Organism: Homo sapiens
Source: Enrichr library Rummagene signatures
Set type: gene sets mined from supplementary tables of open-access papers
Resource: https://rummagene.com/

Labelled up (623):
TIAL1 MUC16 IFT88 CXXC4 IKZF2 IL15 IGF2BP1 ENPP1 NRG1 BMP2 GP1BB TRPS1 HRH3 MECOM DNM1L SMAD1 PML MAPT SOD2 SSBP2 E2F1 MYCL GATA1 FLOT2 CTU1
CR1 ADIPOQ EGF SLC5A5 CCR1 TWF2 JAK1 HOXA3 SLC19A1 ADORA2A CIITA IL20 GSN NRAS ZMYND10 RFXANK RAC1 FLI1 CX3CL1 AP3B1 MKX CEBPA RASSF6 FOSL1 ANXA1
IFNA10 HLF SMARCA2 JMJD1C URI1 RFXAP ALOX15B GH2 PRKCZ TNC CLPX SHBG ELF3 NFYB ITGAV RRP1B EP300 CBFA2T3 BMPR1A SNX27 WNT5A PGK1 BEX1 FLT1 AMELY
ID1 NMNAT1 ULBP1 HOXB5 TUT1 NFAT5 CKS1B IFNG TBX2 HNRNPCL2 CEBPE CUL3 ZNF496 AKAP12 F2 KRAS TLN2 EIF4E MBIP IGF1 IFNA4 SCGB1A1 HDAC10 H3C15 TGFB1
ITGB8 NFIC SULT2B1 HDAC3 TIMP1 INSR HDAC2 MMUT PHIP FOXM1 CRABP2 TRIM28 KLF7 CREB1 ALOX12 IL22RA2 BCL2L1 LTB4R2 TCL1A CCN2 CASP6 HGF CEBPB IL10RA IFNA6
EHMT1 RSPO2 ACSL6 MEF2C EEF1D PDGFB LRAT CHADL CCN1 BMP4 ERBB2 BAX CDH11 EEF1A2 PHLPP2 FBLN2 PTPN9 GH1 CTNNB1 GNAS ABCB4 FAM3B NFIA TDO2 NKX2-1
ID2 FLT3LG HIPK2 BRD3 CSHL1 ANKH N4BP1 PBRM1 DMD CD79B PYHIN1 SMAD7 NQO1 CSF1 EGR1 FUT8 TPM3 ITGB1 RUNX2 FOSL2 SATB1 SMAD2 DPP4 RGMB IFNA13
TEX11 SIRT1 CAPN1 IL3 EIF3M TFEC NFYC HMGA1 CLUH BRD2 SNIP1 NR4A3 ITGA3 C3 YY1 FES HNRNPCL1 PTPN6 MAVS PPM1A SNAI1 DNM2 SENP3 RXRA TAL1
KAT2A PLCL2 HEYL CCN3 PIP5K1A AGT NUMBL MRTFB WNT3A DEK MYB EBI3 ING1 PTPN11 PTHLH COMMD3-BMI1 PKP2 ZFP36 PAX9 FTH1 NSUN6 CR1L DCN ZFPM1 BTK
BMPR1B GATA2 POSTN E2F8 CSF3 IFI30 MITF THOC5 NFKB1 EPOR SUCNR1 CEBPZ CCL18 RGL1 ZEB2 CELA1 DDX5 ZYG11A IFNA21 ITGB6 RECQL HYAL1 SKIL UROS MATK
MAP2K6 GPR34 MACROH2A1 TP53INP1 TSHR ITGA5 RECQL4 ITGA1 CDC23 SOX8 LDLR FXN SPARC BCL11A FLT3 NKX3-2 DYSF ABCB6 ITGA4 IFNA2 PIK3C3 TARDBP GABPA TAS1R3 BEX2
PLG PPARA ID3 TLX1 NCSTN SAA1 ARID5A PROC ETV5 THBS2 ATG7 CSE1L IFNA14 NCOR1 FSCN1 IL6R CLDN1 PSMB9 TREX1 FOXO1 BMI1 COL5A1 CDC20 BLM PGRMC1
CSF3R ASCL2 SAA2 IL17A LARP1 SFRP1 CLTC TBXT ELANE ACSL4 RIGI ACACA CELF1 BMP10 CD8A AIRE SLC13A5 ZNF24 ROR1 RUNX1 CNOT6L ELF4 SULF2 SPOCK1 HLTF
FGF2 PTGS1 MYCN BIRC5 SFRP2 PPP3R1 S100A8 MMP12 STAT3 AHR MAPK1 IL1A TNFRSF1A CTSG KITLG SMOC2 FOXO3 ETS1 CSH2 ARNT2 EZH2 KDM1A ARID1B PIK3R1 CEBPG
NUDT21 ACOX1 AMH COL18A1 LDHA HMGN5 CREBBP MYCLP1 RAB23 PIK3CA PTGIS SSBP3 IFNA17 PPARGC1A TCF3 NOS2 FGF19 H3C14 SMAD4 RHAG CCNA1 IFNA5 TP53RK KLF1 HNRNPAB
CD79A HUWE1 CCL3 SLC2A1 ZNF106 ZNF219 NCOA1 NFYA PTH1R CUX1 AMBP MCAM RGS10 MBOAT7 ITK MXD1 EIF2AK3 UCP1 SULF1 SCAP OCLN KLF2 MLXIPL FBLN5 CAPNS1
H3C13 MBD2 TNIP1 PAK1 PTH SP1 NFKBIA PHGDH TP53 HNRNPCL4 KDM4B ACHE SRF MAP3K4 COLQ CDC27 IGFBP2 RNF17 COL4A3 SUCO YAP1 VTN CYP24A1 VEGFA IFNA7
FRZB FBN1 TNF HNRNPC IFNA8 MEFV SPI1 CMYA5 TASP1 LRP6 TMPO BCL2A1 GREB1 ITGB3 CHUK IKBKB SIM1 TP73 KAT6A AGK GNA12 BTBD7 SCGB3A2 ESR2 CSH1
TCF4 ZYG11B HRAS ERAP1 GIT1 DUSP1 AEBP1 GNA11 RALBP1 MRTFA STAT6 AJUBA USP22 ULBP2 RELB PTK2 RBX1 ADCYAP1 DCAF1 VIPAS39 JAGN1 PINK1 WNT5B NOSTRIN THBS1
OGT SYVN1 SOX4 BCL6B WAC IL1R2 RETNLB RHOH RUVBL2 LEP ALDH1A2 EGLN1 MYBL2 MED28 IFNA1 STX2 CDKN2A JAK2 ETV6 IL2RG PON2 ASPN EED ARID2 PTP4A1
BRCA1 RBCK1 RTN4 HNF4A RUNX1T1 GADD45G AMELX IFNA16 MIA LLGL2 MED1 ELN RCAN2 IL1B NAGLU CCL1 CA4 SP3 HOXA10 CCL3L3 FAM168A CDH16 PPP1R9B PLCD4 PLA2G5
SMAD9 TLR3 IL6 RORC SCIN ASAH1 RELA AP1M1 LDB1 MAP2K3 TRAF3IP2 DLX4 NCOA2 GFI1 THRSP ORC2 DERL1 JUNB SEMA3F SMARCA4 SMAD3 CDH4 BTNL2 CKS2 ULBP3
CKAP2L KCNMA1 PTCH1 TAPBP MNDA IKZF1 ADGRF5 E2F2 ERBB3 ELP3 VCL ANK1 HMOX1 MASTL OSM FOXN2 CA9 ADTRP EBF1 S100A14 DSG2 KAT5 SLC2A12 CABIN1 IL10
HDAC1 IL2 PCBP2 NOTCH1 ARSA IRF4 DKK3 MMP7 PKNOX2 IL4 PKM CCR2 IL33 KIF3A BRD1 ADAR SMARCD3 SCUBE3 YBX1 IBSP LGALS1 RXRB EPB41 FGF3 PLAG1
TMBIM1 THRB ENTPD5 RABL6 ITGB5 CSF2 SOX9 KAT2B HAS1 ZBTB7B S100A9 CCL3L1 SMG6 IFNGR1 LAMC2 KCNK9 TGFB3 CAMK2G HTATIP2 PRDM4 EPO LMO2 TBP

Gene list: PMC8901817-13238 2021 860 MOESM4 ESM.xls-OA Up Exo Down Mouse joint-Upstream Regulator
Study: PMC8901817
